Organism: Homo sapiens
Source: DisGeNET, curated associations
Class: Congenital Abnormality

Associated genes (4):
- SOX2 (SRY-box transcription factor 2): score 0.50; CTD; 1 papers
- STRA6 (signaling receptor and transporter of retinol STRA6): score 0.48; CTD; 1 papers
- RAX (retina and anterior neural fold homeobox): score 0.47; CTD; 1 papers
- PAX6 (paired box 6): score 0.32; GENOMICS_ENGLAND; 1 papers

Disease: Anophthalmos
UMLS: C0003119
